microRNA set: negative regulation of renal phosphate excretion (GO:1903403)
Species: Mus musculus
Database: miEAA, GO Annotations indirect mature

microRNAs (2):
mmu-miR-5128 mmu-miR-101b-3p
